# Hyperconvex nail

Organism: Homo sapiens
Source: Human Phenotype Ontology gene annotations

When viewed on end (with the digit tip pointing toward the examiner's eye) the curve of the nail forms a tighter curve of convexity.

Genes with this phenotype in their diseases (14):
- ARX (aristaless related homeobox): corpus callosum agenesis-abnormal genitalia syndrome (OMIM:300004)
- ECE1 (endothelin converting enzyme 1): Hirschsprung disease, cardiac defects, and autonomic dysfunction (OMIM:613870, 1/1)
- GINS3 (GINS complex subunit 3): Meier-Gorlin syndrome 9 (OMIM:621512, 1/1)
- GTPBP2 (GTP binding protein 2): Jaberi-Elahi syndrome (OMIM:617988, 3/3)
- H3-3B (H3.3 histone B): Bryant-Li-Bhoj neurodevelopmental syndrome 2 (OMIM:619721, 2/13)
- HPGD (15-hydroxyprostaglandin dehydrogenase): Isolated nail clubbing (ORPHA:217059, frequent)
- ORC1 (origin recognition complex subunit 1): Meier-Gorlin syndrome 1 (OMIM:224690)
- PIGV (phosphatidylinositol glycan anchor biosynthesis class V): hyperphosphatasia with impaired intellectual development syndrome 1 (OMIM:239300)
- POMP (proteasome maturation protein): keratosis linearis-ichthyosis congenita-sclerosing keratoderma syndrome (OMIM:601952, 20/20)
- RNU4ATAC (RNA, U4atac small nuclear): Roifman syndrome (ORPHA:353298, frequent)
- SETBP1 (SET binding protein 1): Schinzel-Giedion midface retraction syndrome (OMIM:269150)
- SIN3A (SIN3 transcription regulator family member A): chromosome 15q24 deletion syndrome (OMIM:613406, 1/11)
- TCF4 (transcription factor 4): Pitt-Hopkins syndrome (OMIM:610954, 1/6)
- TP63 (tumor protein p63): ankyloblepharon-ectodermal defects-cleft lip/palate syndrome (OMIM:106260)

Further genes annotated to more specific terms (11):
CPLX1 CTBP1 FGFRL1 LETM1 MBTPS2 NSD2 PLEC PTDSS1 RECQL RPS6KA3 WHCR

Identifier: HP:0001795
Synonyms: Increased nail curvature; Nail overcurvature
Parent terms: is a Nail dysplasia
Child terms with annotated genes: Hyperconvex fingernails (10); Hyperconvex thumb nails (1)
